phosphatidylinositol-3,4,5-trisphosphate binding
Homo sapiens, Harmonizome dataset GO Molecular Function Annotations 2015

Interacting selectively and non-covalently with phosphatidylinositol-3,4,5-trisphosphate, a derivative of phosphatidylinositol in which the inositol ring is phosphorylated at the 3', 4' and 5' positions. (Gene Ontology, GO_0005547)

Link: http://amigo.geneontology.org/amigo/term/GO:0005547
Set type: molecular function

Genes (32):
PHLDA3, ARAP3, RAG2, ZFYVE16, WASHC2C, ARHGAP9, GAB2, ARAP2, ARAP1, ADAP2, PARD3, RS1, KIF16B, CYTH3, BTK, JPH2, DAPP1, COMMD1, MYO1G, IQGAP1, GBF1, ZFYVE1, MYO10, MYO1B, RACGAP1,
IQGAP2, OGT, AKT1, ASAP1, ADAP1, FERMT2, MAPKAP1
